Acrocyanosis
Homo sapiens, Harmonizome dataset DisGeNET Gene-Phenotype Associations

Link: https://www.disgenet.org/browser/0/1/0/C0221347
Set type: phenotype
Association: gene-phenotype associations curated from genetic association studies
Measurement: genetic association by data aggregation from genome-wide association and other genetic association studies

Genes (25):
- ADAR (adenosine deaminase RNA specific)
- AGXT (alanine--glyoxylate aminotransferase)
- CALR (calreticulin)
- COL1A1 (collagen type I alpha 1 chain)
- COL5A1 (collagen type V alpha 1 chain)
- COL5A2 (collagen type V alpha 2 chain)
- ELP1 (elongator acetyltransferase complex subunit 1)
- ETHE1 (ETHE1 persulfide dioxygenase)
- FUCA1 (alpha-L-fucosidase 1)
- IFIH1 (interferon induced with helicase C domain 1)
- MECP2 (methyl-CpG binding protein 2)
- MTHFR (methylenetetrahydrofolate reductase)
- MVK (mevalonate kinase)
- MYH7 (myosin heavy chain 7)
- PAX3 (paired box 3)
- RNASEH2A (ribonuclease H2 subunit A)
- RNASEH2B (ribonuclease H2 subunit B)
- RNASEH2C (ribonuclease H2 subunit C)
- RPS6KA3 (ribosomal protein S6 kinase A3)
- SAMHD1 (SAM and HD domain containing deoxynucleoside triphosphate triphosphohydrolase 1)
- SEPTIN9 (septin 9)
- SH2B3 (SH2B adaptor protein 3)
- TCF4 (transcription factor 4)
- THPO (thrombopoietin)
- TREX1 (three prime repair exonuclease 1)
